Factor: KDM5C (lysine demethylase 5C)
Species: Homo sapiens
Database: ChIP-Atlas target genes
Method: ChIP-seq peaks within 1 kb of the transcription start site, averaged over public experiments; at most 1,000 genes are listed

Genes ranked by mean peak score (1000):
KMT5B, TASOR, CALM2, TMED1, SETD1A, ZCCHC7, VPS29, RAD9B, DHDDS, SFSWAP, TRIM44, SFT2D2, TIMM22, SYCE2, GARS1, ZFR, RAMAC, NOC3L, DHX40, BRPF1, HDAC2, CKLF-CMTM1, CKLF, RFC1, XKR9,
LACTB2, ZNF473, VRK3, NADK2, AIP, SEH1L, NHLRC2, DCLRE1A, ATL3, CNTRL, C5, UTP11, PPP1R37, ZNF280D, RAD51AP1, FERRY3, SLC33A2, STK25, RABEP1, RIOK2, GTF2IRD2B, ARL1, RPL31, HEMK2, EIF3B,
SMARCE1, ZFYVE27, PUF60, OTULIN, RNF130, HARBI1, C10orf88, ATG13, ARMC8, ANXA2R, RAB4A, BRWD1, ALKBH2, EXD1, CHP1, EVI5, CMSS1, CDIP1, RNF32, SUGP2, ARMC6, SPOP, SNRNP35, ZBTB35, PHIP,
E2F6, CDK5RAP3, TEX14, RAD51C, PSMC3, PRAF2, ZNF783, RNF227, BCL7C, OSCP1, RAD50, URGCP, UBE2D4, NME6, GATAD2A, SRP19, DNAJC11, NUCKS1, CC2D1A, BRME1, PDE12, LRP6, NBPF1, PRKAR1B, CSTF3,
USP4, LOC112694756, MLF1, PMVK, ARHGDIA, KHSRP, CDC16, TMEM185B, TCAIM, UBE2D2, NFE2L1, CIMIP6, SPAG4, ARSG, PSMD7, ARFGAP3, EFCAB6, UNK, ZNF7, TUBGCP3, ENO1, TBCB, POLR2I, LARP1, FBXO8,
CEP44, LMCD1, TMEM268, SCAPER, PPT1, UBE2Q1, GPR180, COPS7A, ZCWPW1, MEPCE, EXOSC8, ATAD2, ERRFI1, EZH1, NPL, UBE2V2, MPHOSPH6, CELSR3, PLLP, TDRKH, ZNF628, ZNF438, EBAG9, SPRED1, EXO5,
PGAP2, CYB561, IP6K1, ANO10, ABHD5, KAT5, CTSF, MED31, C17orf100, COA7, LAGE3, SURF4, TMEM109, RAD52, PNPO, POLR3G, MBLAC2, ZNF580, KDM3A, DUS3L, NOP14, GRK4, MCRIP1, KMT2D, PER3,
HLTF, AKAP10, SMAD2, DGAT2, CCDC126, GABPB1, DUSP23, RPA2, RHBDD1, DPP7, CPQ, NPRL2, CYB561D2, GPR150, WDR36, ABCC4, GABPB2, ZNF232, TRPC4AP, AATF, PAQR7, NRIP3, LAMP1, POLE4, DDX50,
MIS12, DERL2, LUC7L, MTR, AGPS, TXLNA, VMA21, SMC1B, RIBC2, TARBP2, NSD2, KIF2A, NUP62, IL4I1, ATF5, RGS16, TMEM263, GTF3C4, DDX31, RPS13, SLC12A2, PCMTD2, CCNJ, CCDC88C, RNF138,
RRP1B, HSF2BP, TCF25, OGT, RANBP2, UBAP2, KLHL35, GGNBP2, FNIP1, FBXL17, LCMT2, MAPDA, LRP2BP, ANKRD37, POGK, LZTR1, APEH, CYP2R1, CHMP3, LAMC3, RPP25, RNF212, MGA, LRRC8B, HNF4G,
RNASEH2A, PC, GNB4, EEA1, AKT3, TMEM161A, RTL8B, ATG16L2, ALG8, DLGAP4, PTP4A3, NAGPA, MEX3D, REX1BD, SLC2A6, CNTLN, SNX15, TIMM9, KIAA0586, EPHX2, NAPEPLD, CCNF, NADK, RNPC3, TEX30,
LEMD3, NOTCH2NLA, ATOH7, HIRIP3, RBL1, FAM76A, C1orf74, STX4, TSLIG1, RBBP4, STT3B, INPP1, LZTFL1, CENPS-CORT, CENPS, FRG1, OLA1, RMP64, SRRM2, ARMC5, FAM217B, GTF3C3, ARHGAP39, MRFAP1, SNAI1,
GPR156, MTRNR2L8, HBQ1, GSR, DPYSL3, VPS16, PTPRS, PCED1A, DGKE, C17orf67, PMS2, EIF2B3, AIMP2, NOTCH2, NOTCH2NLB, MSL2, CLTC, PPIF, PDE7A, DNAJA2, MRTO4, EMC1, LACC1, CCDC122, WDR45,
BCL7B, RYBP, WDR54, C2orf81, ODC1, MAJIN, CLN6, HOMER1, CPM, PHF20, CFAP20, USP14, HEXA, SDF4, B3GALT6, CCDC66, NUFIP2, MAPKAPK3, CISH, GCDH, CWC25, TMEM267, POLI, TTC9C, INTS3,
HNRNPUL2, WDR35, CAMSAP1, PRR3, GNL1, UQCC2, FANCD2, CEP295, C15orf61, RANBP3, POU2F1, EFNB2, EZR, TTC33, CRABP2, EPB41L5, NEK11, ASTE1, FAM24B, ZKSCAN2, SNF8, JMJD8, HSPBAP1, PTP4A2, MFSD1,
SMG1, ZYG11A, WTAP, SOD2, KIF27, CRELD1, CLCN7, ZNF280C, TTC23L, PAXX, GFUS, SLC7A5, RAB8A, PITPNA, HENMT1, PTPMT1, GCHFR, CELF1, EIF4G3, ZNF214, NLRP14, WDR6, STIP1, HINFP, DDX56,
DNAAF11, AMN1, GCC1, ZNF544, IMPDH2, NHLRC1, MFAP1, THNSL1, TTI1, RPRD1B, GTF2A1, SIMC1, HSPA6, ATP5F1E, FAM151B, CAMTA1, HNRNPH3, PRKDC, MCM4, SLC35E2B, CCDC125, SLC49A4, GLS2, GGA2, NAA60,
DFFA, CTXN1, MORC2, FHL2, SIGMAR1, HOXD8, FOXRED2, TM9SF1, ELOVL3, ADNP, RGMB, ATP2A1, SLC35B3, TENT4A, PCOLCE2, MTRNR2L2, FOXK1, TONSL, RGS2, HAUS5, FMR1, FBXO4, GGACT, TINF2, ZNF75A,
TIGD7, AGBL3, IFT56, ARL17B, ARL17A, C1orf216, FABP5, MLXIP, PGLS, LSM14A, PEDS1-UBE2V1, PEDS1, ARF1, FAM53A, PGCKA1, ZNF800, SDHAF4, PWP1, EPM2A, TNKS2, CCDC185, DEPDC1B, TMEM97, MCCC2, ECHDC1,
STOM, NAGK, TRMO, RNASEH1, RCOR3, ZFP69, EFCAB13, SMDT1, TFR2, IFT140, RFXAP, MACROH2A1, NFIB, C8orf82, TUSC1, SLC36A4, NNT, TMEM106B, PAPOLA, MPDU1, LOC100996842, DEPDC7, C3orf52, CDK20, TSR3,
ITPKA, GNPTG, NETO2, IRAK3, AMZ2, ZSCAN2, FOXK2, ALDH4A1, PPP1R3D, DLD, UBQLN1, TCF12, FBXO17, CENPM, DDX5, PPP1R3B, PLEKHG4, ENDOG, PRRC2B, NRARP, DIABLO, STARD3NL, EXOC3, ZNF302, SYCP2,
XPO4, SLFN12L, TSLIG3B, RPL37, ARHGEF3, TMEM116, FAN1, ERP29, COMMD4, DPP3, CCDC137, TTC28, PYCR1, LAPTM4B, TIGD2, ZNF239, CFDP1, ANP32B, CORO7-PAM16, CORO7, FANCL, GNPDA2, MBNL1, SHQ1, PTER,
RPL39L, GATM, EMP2, AEBP2, SLC43A2, RGCC, LCLAT1, JPH1, USP17L5, USP17L30, USP17L29, USP17L28, USP17L27, USP17L26, USP17L25, USP17L24, TYK2, SMPD2, PPIL6, LIMD1, KCTD13, GBA1, MRPS35, EIF4A2, PPFIA3,
KANK1, HDAC4, COQ8A, C19orf73, SLC36A1, BMP8B, APBA1, VLDLR, TRIM33, PDHB, EPB41, EEF1AKMT1, TOLLIP, MAPK8, CNOT1, ASAP1, TSNAX, NOTCH2NLC, LRRC8D, TELO2, CREG1, VHL, ACBD6, LENG9, INKA2,
ZP3, RAD9A, NKX3-2, LRIF1, MEST, CUTA, SLC25A21, XRCC2, ZNF599, TMCO4, FKBP5, CCDC28B, MTRR, FASTKD3, RIMOC1, RIOX1, PDE4A, ZNF566, DGCR8, SH3YL1, NMRAL1, HMOX2, ACP1, CALHM6, USP31,
UFSP1, ZNF32, MXD1, NSUN5, CNN3, TSC1, POLM, GFI1B, BOLA1, UTP18, MBTD1, SECISBP2, RASA4, WDR90, SNX18, SLC35E2A, COA3, CNTD1, ACOT2, EIF2D, GPR176, SLC67A1, PPAN-P2RY11, PPAN, FUCA2,
CCDC112, VSNL1, HACD3, ADI1, GLB1L2, XK, UCHL1, AKR1A1, PATL1, KBTBD7, MRPS15, NOTCH1, ING5, TSPO, PCYOX1L, ABCA3, CLPP, TMEM64, RHBDD2, PROSER1, NHLRC3, ANKRD28, ZNF575, AREG, HOOK1,
NEURL2, CTSA, UGGT2, KCTD5, CASP2, ASPH, ZNF311, SLC22A4, IFT70A, NR2C2AP, NEMF, LRRC59, STEAP1B, RPS7, NUDC, PTTG1IP, ZNF77, CENPH, AK2, QKI, DYNLRB2, TMEM115, NANP, ATP5MC2, NUDT8,
CCDC83, RNF34, CCDC91, GPN3, FAM216A, PODXL2, CFAP300, CD320, PSMA5, ITPRIPL2, CPSF1, RPS29, MIS18BP1, LYSMD2, RCCD1, PTCD2, MRPS27, COPS3, RNF2, XXYLT1, LDHA, CHKA, HR, L2HGDH, DMAC2L,
CADM4, STAT1, SNX19, MRPL41, GID8, DIDO1, RPS26, GLO1, HYLS1, CDK5RAP2, ZNF644, MYO9B, HAUS8, CTPS1, CMTM4, AARSD1, REPIN1, MNS1, TSSK6, NDUFA13, CHRNB4, C7orf57, URI1, GTF3C6, TRIP13,
ELP6, BRD9, SLC2A8, ADAM15, RASA4B, RFESD, GINS3, TM2D3, RCN1, IMPA2, DCLRE1C, SLC25A33, MARCHF6, HOXD9, ZFP14, WNK2, VASH2, TM7SF3, TULP3, EIF3J, SLC11A2, CENPBD1P, CDPF1, UTP14A, TRANK1,
TMEM138, CYB561A3, HERC5, GPX1, GIGYF1, DENND2D, LY6K, TARS3, ZMAT1, SPNS1, CMTR2, LMO7, CAP2, SNCA, PIGF, HERC1, CRIPT, BASP1, FAABTP, DUSP7, C2CD5, C16orf95, WDR81, MSH2, IKZF3,
ICAM1, FBXL5, ERN1, CTU1, POT1, ZBTB38, MFAP3L, EXOG, SLC25A36, HK1, STAT3, STARD9, ESD, RGS10, DHPS, CEP83, ASNS, AGGF1, SORD, IGF1R, ZDHHC21, PHETA1, PAXBP1, CYP51A1, RMI2,
SLC44A1, C9orf40, SNAP25, FANCC, TOMM5, LENG1, CYRIB, RAI14, SAYSD1, PIAS1, ZNF696, CEP68, DUSP28, CCDC86, ANKMY1, ZNF391, PDCD4, UCP2, SETD6, TMEM80, TBCD, GINS2, FAR1, DEAF1, SOX30,
POLR2J3, ZNF428, PPIH, TAF7, RGS20, MEF2C, SDF2L1, TSR1, SGSM2, NFYC, WDR62, THAP8, KIAA0232, TEX22, GTF3C5, DZIP1, SEC24A, EPS8, SREBF1, SURF6, PIGZ, LIN9, ZNF510, NGRN, C19orf25,
SP4, TXNRD3, PPP1R3E, DIMT1, SLC25A28, KHDC1, ZNF527, ZFAND4, ZNF335, PPM1B, XAGE1B, XAGE1A, RPP40, RPIA, NPM1, NFYB, KATNAL1, COPS7B, ZNF692, UBE2Q2, SRSF1, MADD, CIMIP2C, MTF2, GTF2IRD2,
PAIP2B, ODF2, CENPA, ARAP3, ZBED3, TRAIP, CTNNB1, DNAH14, UBB, STK32B, TBC1D30, RBM18, MRRF, HGS, ARL16, ANKRD36C, THUMPD3, THUMPD2, ZNF507, SPINDOC, RABL3, PUM2, GTF2E1, FZD9, OBI1,
VRK1, UBE2G2, C8orf88, NDUFC2-KCTD14, NDUFC2, ICAM5, XYLB, DAZAP1, CHAF1A, MGST3, MDN1, SLC12A7, LTV1, TEX10, SMKR1, MBOAT2, BLOC1S4, WBP2NL, THEM6, RXYLT1, MTA2, INAFM2, POPDC1, ATG14, QTRT2,
PM20D2, LEKR1, GCFC2, CCDC191, ZNF343, BCAS3, WDR89, LUC7L2, CDC73, PRELID3B, ADORA2B, TCFL5, HAGH, FAHD1, TESC, SRRT, SERGEF, OXCT1, EXOC7, MLYCD, ARL2, RNF121, LOC100133315, CES4A, HDHD5,
GRM8, GOLGA8A, TBC1D7-LOC100130357, TBC1D7, DYRK3, CIART, PRDM15, CREM, ALG6, SMC5, MESP2, PGRMC2, HNRNPH1, DTNBP1, CRCP, ULK2, STON2, HSPA9, ASF1B, AP1S2, MGMT, SMCHD1, KCNK5, SH3BP5L, LOXL3
